Organism: Bos taurus
Source: Gene Ontology annotations
Aspect: biological process
Evidence codes: IBA biological aspect of ancestor; IEA electronic annotation

Genes annotated directly (4):
- RAP2C (RAP2C, member of RAS oncogene family): involved in, IEA
- F11R (F11 receptor): involved in, IBA; IEA
- TJP2 (tight junction protein 2): involved in, IBA
- TJP3 (tight junction protein 3): involved in, IBA

GO term: establishment of endothelial intestinal barrier
The establishment of a barrier between endothelial cell layers of the intestine to exert specific and selective control over the passage of water and solutes, thus allowing formation and maintenance of compartments that differ in fluid and solute composition.
Identifier: GO:0090557
Parent terms: is a establishment of endothelial barrier
